Organism: Macaca mulatta
Source: Gene Ontology annotations
Aspect: biological process
Evidence codes: IEA electronic annotation

Genes annotated directly (1):
- SAMD1 (sterile alpha motif domain containing 1): involved in, IEA

GO term: lipoprotein lipid oxidation
The modification of a lipoprotein by oxidation of the lipid group.
Identifier: GO:0034439
Parent terms: is a lipid oxidation; is a lipoprotein oxidation
